# ZNF813 (zinc finger protein 813)

Organism: Homo sapiens
Source: ChEA3 tissue library, liver
Content: genes co-expressed with the factor in samples of this tissue

Co-expressed genes (300):
ZNF525 ZNF765 ZNF701 ZNF845 ZNF611 ZNF137P TPM3P9 ZNF154 CTD-2331H12.8 ZNF550 RCAN3 ZNF28 ZNF415 OBI1 ASRGL1 LRRC37BP1 ZNF468 B4GALT6 ZNF614 ZNF761 EDRF1 CHFR PHF24 EIF2AK3 SMIM10L2A
ZNF969P CSNK1G1 CA5B BCLAF3 FER1L5 ZNF816 RP11-15H20.8 ZNF518A ZNF322 TRPV5 TET1 GAN ROCK1 ZNF267 TRIM17 KHDRBS2 CREB1 ZNF702P ZKSCAN2 PARG DCP1A CERS6 PSPC1 RP11-252A24.2 GTF2H2C
PRIM2 LRRC37A11P ZNF549 TMF1 TMEM167A SMURF2P1 NR2E3 MLEC ERVMER34-1 MYO9A PARGP1 UBE2Q2 STRIP1 RAB11FIP2 ZYG11A ZNF718 ZNF571 ZNF649 MAP3K1 PDPK1 METTL6 CASP8AP2 CDKL5 CR848007.2 RP11-611O2.3
CSPG4P10 SMIM10L2B EAF1 TDH ZNF808 PDPR ZNF629 BMS1 ZDHHC20 ARID3B CCDC150P1 SMG1P6 TULP4 RP11-353N4.5 TBC1D26 HAPSTR1 RP11-255H23.2 CSPG4P11 TIAM2 EIF4ENIF1 RHOBTB2 SLC30A5 XKR7 NBEA ALX3
AC092835.2 ALG10 TAOK1 SEPTIN7P6 FIGNL2 CDC14A FGF10 TMED7-TICAM2 ANKRD20A1 ATE1OSP INHCAP ZNRF2P2 RP11-848P1.9 CENPN ENPP7P4 ANKRD18CP CCDC183 CD99P1 KRAS KIF27 RCN1 RP13-726E6.2 LRP2BP SLC25A51 SACK1F
UBE2Q2P2 RCN1P2 CCDC180 FSIP1 RP3-449O17.1 LRRC63 RAB3D ZNF43 VPS11 ZNF124 BMS1P4 ARMH4 ZSCAN32 ZFP90 MRPS31P4 ADIPOQ PYY2 CTD-2666L21.1 SPIN4 COL19A1 AC093642.5 NBPF5P RP11-23J9.7 LRRC37A15P ZFAT
NKAPP1 CH17-478G19.2 RAB40A UHRF2P1 PDXDC1 RNF2 ZNF286B ZNF766 RP3-465N24.5 UNC119B RP11-551L14.4 RPSAP41 GUSBP1 MRPS31P5 HSPA12A GS1-259H13.13 SUGT1P1 PDZK1P1 RBBP4P2 ULK4P2 AC004381.8 MATN1 LINC00680 PTENP1 TMEM200C
HSD3BP5 RPS10P2 ATCAY RP11-274B21.13 ARK2N ZNF778 FABP7 AC000095.12 TLN2 RP11-206L10.8 RP11-123K3.4 NOL10 MRPS6 RP11-23J9.6 AC156455.2 UBE2Q2P1 RPS4XP16 OR2C3 OAZ3 BMS1P7 AC018804.6 RIOX1 ENPP7P7 SPECC1L-ADORA2A ANKRD7
ZNF605 WDR77 HNRNPUP1 WASHC2FP AC027682.1 SCAMP1 AKAP17BP AC092798.2 AC144568.4 RP11-303G3.6 CCL27 HMGN2P35 CSNK2A1 ZNF286A SUGT1P3 RPL23AP34 RP11-100G15.12 ZBTB45P1 GRIP2 RP11-553K23.2 C3orf80 ERCC8 CRISPLD1 MAP9 SUGT1P2
XXBAC-B33L19.15 RP5-1099D15.1 RP3-454G6.2 CHRNB2 RPL13AP6 TMEM260 RRN3P2 BEND3P3 PPFIA1 ZNF705EP RP11-727A23.1 ENPP7P1 ANKRD20A17P C5orf67 LRRC7 RP11-27I1.4 OR2A1 RP11-55J15.2 PDE4DIPP4 VMA12 RP11-343C2.9 PCBP2P1 AC093724.2 RP11-478C6.2 ZNF19
HLA-L SEPTIN14P19 PPP1R2 GUCY2C LINC00674 ERICH6 RP11-307N16.6 RP11-643G16.4 CTC-250P20.2 GFOD3P RP11-453E17.3 GNRHR ARRB1 RP11-342A23.1 RPL23AP53 ST3GAL1P1 AC213203.1 YTHDF3 RP11-848G14.2 AC243587.1 HMGN2P5 API5P2 THAP9 CSNK2A3 FAM91A3P
GLUD1P3 CTD-2207L17.1 SPTLC1P1 GPR79P ZIK1 LA16C-306E5.2 CROCCP3 XX-FW81066F1.2 AF011889.5 FAM91A1 TSTD3P SHQ1 RP11-52B19.10 COX7BP2 RP11-403I13.4 RPL13AP7 LRTM3 DNM1P51 RP11-330M2.4 AC005779.2 RP11-497H16.7 RPS10P16 UBE2L2 RP11-212P7.1 RP11-885B4.2
